Organism: Drosophila melanogaster
Source: FlyEnrichr library GO Biological Process 2018
Set type: genes annotated to a Gene Ontology biological process

Genes (16):
- Lk (Leucokinin)
- Cbp53E (Calbindin 53E)
- PMCA (plasma membrane calcium ATPase)
- Lkr (Leucokinin receptor)
- Dop1R1 (Dopamine 1-like receptor 1)
- Capa (Capability)
- CCKLR-17D1 (Cholecystokinin-like receptor at 17D1)
- sesB (stress-sensitive B)
- Dop1R2 (Dopamine 1-like receptor 2)
- FMRFaR (FMRFamide Receptor)
- trpl (transient receptor potential-like)
- CG7497 (uncharacterized protein)
- Trpgamma (Transient receptor potential cation channel gamma)
- trp (transient receptor potential)
- DAT (Dopamine transporter)
- Dsk (Drosulfakinin)

Gene list: regulation of cytosolic calcium ion concentration (GO:0051480)
